# heme export

Organism: Bos taurus
Source: Gene Ontology annotations
Aspect: biological process
Evidence codes: IBA biological aspect of ancestor; IEA electronic annotation

The directed movement of heme out of a cell or organelle.

Genes annotated directly (1):
- FLVCR1 (FLVCR choline and heme transporter 1): involved in, IBA; IEA

Identifier: GO:0097037
Parent terms: is a heme transport
